GO term: protein branched polyubiquitination
Species: Canis lupus familiaris
Database: Gene Ontology annotations
Description: A protein ubiquitination process in which ubiquitin monomers are attached to a protein, and then ubiquitin polymers are formed by linkages between lysine residues at various positions of the ubiquitin monomers, forming branched linkages, such as K11/K48- or K11/K63-linked chains.
Identifier: GO:0141198
Parent terms: is a protein polyubiquitination
Aspect: biological process
Evidence codes: IEA electronic annotation

Genes annotated directly: involved in, IEA (14):
- ANAPC10 (anaphase promoting complex subunit 10)
- ANAPC11 (anaphase promoting complex subunit 11)
- ANAPC13 (anaphase promoting complex subunit 13)
- ANAPC16 (anaphase promoting complex subunit 16)
- ANAPC2 (anaphase promoting complex subunit 2)
- ANAPC4 (anaphase promoting complex subunit 4)
- ANAPC5 (anaphase promoting complex subunit 5)
- ANAPC7 (anaphase promoting complex subunit 7)
- CDC16 (cell division cycle 16)
- CDC26 (cell division cycle 26)
- HUWE1 (HECT, UBA and WWE domain containing E3 ubiquitin protein ligase 1)
- ITCH (itchy E3 ubiquitin protein ligase)
- UBR4 (ubiquitin protein ligase E3 component n-recognin 4)
- UBR5 (ubiquitin protein ligase E3 component n-recognin 5)
